alcohol-associated liver disease
Rattus norvegicus, Alliance of Genome Resources disease annotations

A liver disease resulting from excessive alcohol intake.

Identifier: DOID:0070658
Synonyms: alcoholic liver disease; alcoholic liver diseases; alcohol-related liver disease
Parent terms: is a liver disease; is a Alcohol-Related Disorders
Child terms with annotated genes: metabolic dysfunction and alcohol associated liver disease (42); alcoholic hepatitis (34); alcoholic liver cirrhosis (29)
Evidence codes: IAGP association of genotype and phenotype; IDA direct assay; IEA electronic annotation; IEP expression pattern; IMP mutant phenotype

Associated genes (55):
- Cat (catalase): marker, IEP PMID:28898587; IEP PMID:8370342
- Nedd8 (NEDD8 ubiquitin like modifier): marker via orthology, IEA based on NEDD8 (Hsa)
- Hif1a (hypoxia inducible factor 1 subunit alpha): marker, IEP PMID:17085342
- Uchl5 (ubiquitin C-terminal hydrolase L5): marker, IEP PMID:19609968
- Gstm1 (glutathione S-transferase mu 1): implicated via orthology, IEA based on GSTM1 (Hsa)
- Slc39a13 (solute carrier family 39 member 13): marker, IEP PMID:25767260
- Otc (ornithine transcarbamylase): marker, IEP PMID:19101528
- Hamp (hepcidin antimicrobial peptide): marker, IEP PMID:16433737
- C6 (complement C6): implicated, IAGP PMID:15351314
- Mmp9 (matrix metallopeptidase 9): marker, IEP PMID:17374579
- Hfe (homeostatic iron regulator): marker, IEP PMID:18599584
- Angpt2 (angiopoietin 2): marker via orthology, IEA based on ANGPT2 (Hsa)
- Il6 (interleukin 6): marker, IEP PMID:12878926; IEP PMID:27576501; IEP PMID:31116255
- Vegfa (vascular endothelial growth factor A): marker via orthology, IEA based on VEGFA (Hsa)
- Cxcl2 (C-X-C motif chemokine ligand 2): marker, IEP PMID:10498645
- Cd27 (CD27 molecule): marker, IEP PMID:16698589
- Psmd14 (proteasome 26S subunit, non-ATPase 14): marker, IEP PMID:19609968
- Gstt1 (glutathione S-transferase theta 1): implicated via orthology, IEA based on GSTT1 (Hsa)
- Cxcl6 (C-X-C motif chemokine ligand 6): marker, IEP PMID:10498645
- Mif (macrophage migration inhibitory factor): marker, IEP PMID:11798463
- Nfe2l2 (NFE2 like bZIP transcription factor 2): implicated via orthology, IEA based on NFE2L2 (Hsa)
- Cav1 (caveolin 1): marker, IEP PMID:23764359
- Cps1 (carbamoyl-phosphate synthase 1): marker, IEP PMID:25684186
- Cyp3a62 (cytochrome P450, family 3, subfamily a, polypeptide 62): implicated via orthology, IEA based on CYP3A4 (Hsa)
- Bhmt (betaine-homocysteine S-methyltransferase): marker, IEP PMID:25684186
- Cyp3a2 (cytochrome P450, family 3, subfamily a, polypeptide 2): implicated via orthology, IEA based on CYP3A4 (Hsa)
- Igf2 (insulin-like growth factor 2): marker, IEP PMID:18505416
- Il1b (interleukin 1 beta): marker, IEP PMID:23009062
- Mir155 (microRNA 155): marker via orthology, IEA based on MIR155 (Hsa)
- Cebpa (CCAAT/enhancer binding protein alpha): marker, IEP PMID:16433737
- Gdnf (glial cell derived neurotrophic factor): marker via orthology, IEA based on GDNF (Hsa)
- Tbxas1 (thromboxane A synthase 1): marker, IEP PMID:9262373
- Plaur (plasminogen activator, urokinase receptor): marker via orthology, IEA based on PLAUR (Hsa)
- Myc (MYC proto-oncogene, bHLH transcription factor): marker via orthology, IEA based on MYC (Hsa)
- Mtor (mechanistic target of rapamycin kinase): marker via orthology, IEA based on MTOR (Hsa)
- Tnf (tumor necrosis factor): implicated, IMP PMID:15670576; IMP PMID:9397994 | marker, IEP PMID:12878926; IEP PMID:31116255; IEP PMID:7556590
- Pcna (proliferating cell nuclear antigen): marker, IEP PMID:12878926
- Fas (Fas cell surface death receptor): marker via orthology, IEA based on FAS (Hsa)
- Ctla4 (cytotoxic T-lymphocyte-associated protein 4): implicated via orthology, IEA based on CTLA4 (Hsa)
- Ager (advanced glycosylation end product-specific receptor): marker via orthology, IEA based on AGER (Hsa)
- Ca3 (carbonic anhydrase 3): marker, IEP PMID:25684186
- Sqstm1 (sequestosome 1): marker via orthology, IEA based on SQSTM1 (Hsa)
- Lpl (lipoprotein lipase): marker, IEP PMID:28442378
- Sod1 (superoxide dismutase 1): implicated via orthology, IEA based on SOD1 (Hsa)
- Aldh2 (aldehyde dehydrogenase 2 family member): implicated via orthology, IEA based on ALDH2 (Hsa)
- Cldn1 (claudin 1): marker, IEP PMID:31116255
- Cyp3a9 (cytochrome P450, family 3, subfamily a, polypeptide 9): implicated via orthology, IEA based on CYP3A4 (Hsa)
- Cyp2e1 (cytochrome P450, family 2, subfamily e, polypeptide 1): marker via orthology, IEA based on CYP2E1 (Hsa) | marker, IEP PMID:30192013
- Cxcl1 (C-X-C motif chemokine ligand 1): marker, IEP PMID:10498645
- Eif2s1 (eukaryotic translation initiation factor 2 subunit alpha): implicated, IDA PMID:21059295
- Gstm2 (glutathione S-transferase mu 2): implicated via orthology, IEA based on GSTM1 (Hsa)
- Cd59b (CD59b molecule): marker, IEP PMID:12483994
- Adipor2 (adiponectin receptor 2): marker, IEP PMID:24797033
- Ace (angiotensin I converting enzyme): marker via orthology, IEA based on ACE (Hsa) | implicated via orthology, IEA based on ACE (Hsa)
- Keap1 (Kelch-like ECH-associated protein 1): marker via orthology, IEA based on KEAP1 (Hsa)

Further genes annotated to more specific terms (80):
Abcb11 Actg2 Adipoq Adra2a Agt Ahr Akt1 Alb App Ar Arrb2 Birc3 C3 Ccl12 Ccl2 Ccl3 Ccl5 Cd14 Cd68 Cnp Col1a1 Cpt1a Crp Ctsb Cyp7a1
Ddr1 Ddr2 Fabp2 Fgf19 Fkbp5 Foxo1 Gabrg2 Hmgcr Icam1 Il13 Il18 Il18bp Jak2 Klf5 Lbp Ldlr Lep Lrp1 Mir122 Mmp13 Mthfr Nfkb1 Nfkbia Nlrp3 Nqo1
Nr0b2 Nr1d1 Nr1h3 Nr1h4 Ocln Pemt Plau Ppara Ppargc1a Ppargc1b Rela Ren Scarb1 Sell Serpine1 Serpinf1 Slc10a1 Smad3 Sod2 Srebf1 Srebf2 Stat4 Tg Tgfb1 Tjp1
Tlr2 Tlr4 Tlr9 Ubd Vwf
